hypohidrotic ectodermal dysplasia
Xenopus tropicalis, Alliance of Genome Resources disease annotations

An ectodermal dysplasia that is characterized by malformation of ectodermal (skin, hair, teeth and sweat glands) structures including hypotrichosis (sparseness of scalp and body hair), hypohidrosis (reduced ability to sweat), and hypodontia (congenital absence of teeth).

Identifier: DOID:14793
Parent terms: is a hypohidrosis; is a anodontia; is a ectodermal dysplasia; is a hypotrichosis
Child terms with annotated genes: ectodermal dysplasia and immune deficiency (2); ectodermal dysplasia 12 (1); ectodermal dysplasia 11A (1); ectodermal dysplasia 11B (1); ectodermal dysplasia 10A (1); ectodermal dysplasia 1 (1); ectodermal dysplasia 10B (1)
Evidence codes: IEA electronic annotation

Associated genes (5):
- edaradd (EDAR associated via death domain): implicated via orthology, IEA based on Edaradd (Rno)
- eda (ectodysplasin A): implicated via orthology, IEA based on Eda (Mmu)
- traf6 (TNF receptor associated factor 6): implicated via orthology, IEA based on Traf6 (Mmu)
- edar (ectodysplasin A receptor): implicated via orthology, IEA based on Edar (Mmu)
- lef1 (lymphoid enhancer binding factor 1): implicated via orthology, IEA based on LEF1 (Hsa)

Further genes annotated to more specific terms (3):
- ikbkg (inhibitor of nuclear factor kappa B kinase subunit gamma)
- kdf1 (keratinocyte differentiation factor 1)
- nfkbia (NFKB inhibitor alpha)
